Organism: Homo sapiens
Source: ChEA3 tissue library, endocrine glands
Content: genes co-expressed with the factor in samples of this tissue

Co-expressed genes (300):
OR10AK1P, PPP1R1AP2, AC114814.2, CNN2P11, HAUS8P1, OR7G15P, OR8K4P, RP11-1360M22.10, RP11-162D9.1, RP11-515C16.7, RP11-593F5.1, SRD5A1P1, SSX19P, OR6U2P, IGLVIV-53, MRPS16P1, OR5L2, MTND1P30, AC007064.29, RP11-535I24.2, RP11-569H17.1, RP11-681H10.1, AC068831.12, CSF2RBP1, NF1P3,
SNRPEP10, RP11-1072C15.7, ELOCP30, RP11-10F11.3, RP11-180I4.1, RP11-12D5.6, OR7E149P, OR51F1, RP11-315O8.1, NDUFA5P1, GS1-466O4.3, RP11-555K2.1, MOB1AP2, RP11-21C4.4, IGLJ4, JCHAINP1, GARS1P1, CH17-132F21.4, LARP7P1, ZNF114P1, RP5-1106H14.1, RP6-204F4.2, OFD1P3Y, TSPY11P, RPS15AP7,
ATP5MGP7, LSM6P2, MTND6P17, MTND4P18, AC009161.1, AGPAT5P1, ARL5AP1, RP11-94P11.3, POU5F1P7, RP1-90J4.2, RP11-174C7.1, RPL31P9, AC053503.2, AC073143.1, OR4M2, RBMY2TP, RP1-142O9.2, RP11-338N12.1, RP11-536C10.15, RP11-536C10.21, RP11-774G5.1, RP11-82O2.2, CTD-2319I12.9, RP11-178C3.7, RP11-196I18.2,
B4GALNT2P1, OR4A7P, UBL5P3, USP9YP26, RP11-829H16.1, RP11-804M7.2, RP11-769N21.2, TRIM60P9Y, COX6B1P2, LSP1P1, MRPS21P2, RP11-478L17.1, SNRPGP7, TRAV15, LSM1P2, RP11-212J19.1, COX6CP5, CTC-360J11.6, OR7E93P, RP11-118M12.1, RP11-139F9.1, RP11-245G13.1, CDY11P, CTD-2535P7.2, RP11-521F1.1,
RP11-524L6.3, RP11-651H2.1, RP5-945F2.1, ABC12-47043100G14.2, ABC8-43014700C16.1, ABHD17AP7, AC005042.1, AC005626.3, AC005794.1, AC006070.12, AC006133.3, AC006160.8, AC006328.1, AC006335.10, AC006335.6, AC006366.3, AC006390.4, AC006445.1, AC006499.9, AC006989.2, AC007115.3, AC007322.1, AC007322.5, AC007322.7, AC007742.3,
AC007967.2, AC007967.4, AC008622.1, AC008641.1, AC008834.2, AC009121.1, LINC03052, AC009491.2, AC009892.2, AC009947.2, AC009963.4, AC009969.1, AC010086.5, AC010141.6, AC010141.8, AC010154.2, AC010492.4, AC010518.2, AC010518.3, AC011380.1, AC012005.2, AC012306.2, AC012363.1, AC015818.6, AC016734.1,
AC017019.1, AC018902.1, AC022210.1, AC026449.1, AC055866.1, AC063956.1, AC063956.2, AC069499.1, AC073130.2, AC078974.2, AC087499.8, AC087651.1, AC087651.2, AC091304.1, AC092601.1, AC092628.3, AC097463.2, AC098784.1, AC103563.6, AC104581.1, AC105009.1, AC114755.2, AC126407.1, AC127391.3, AC133104.2,
AC137675.1, AF196972.10, AF228730.5, AF254982.2, AL049872.1, AL133475.1, AL135842.1, AL138751.1, AL158839.1, AL162426.1, AL353997.11, AL356135.1, AL645922.1, AP000457.2, AP000567.27, AP001506.1, AP001888.1, AP006294.2, BPY2, BPY2B, BPY2C, BPY2DP, BTG4P1, BX682235.1, CCND3P2,
CDRT15P2, CDY10P, CDY15P, CDY17P, CDY18P, CDY19P, CDY1B, CDY20P, CDY22P, CDY2B, CDY3P, CDY5P, CDY8P, CDY9P, CH17-184J24.2, CH17-184J24.3, CH17-184J24.4, CH17-184J24.5, CH17-220P3.1, CH17-220P3.2, CH17-220P3.3, CH17-223I5.10, CH17-223I5.7, COL11A2P1, COX5BP8,
CR753845.1, CR759815.1, CR847794.1, CRIP1P1, CRYGGP, CST12P, CST2P1, CST9LP1, CT476828.1, CT476828.10, CT476828.12, CT476828.13, CT476828.14, CT476828.15, CT476828.16, CT476828.17, CT476828.18, CT476828.19, CT476828.2, CT476828.23, CT476828.24, CT476828.25, CT476828.3, CT476828.4, CT476828.6,
CT476828.7, CT476828.8, CT476828.9, CT47A10, CT47A2, CT47A3, CT47A4, CT47A5, CT47A8, CT47A9, CTB-23I7.2, CTC-258N23.3, CTC-394G3.2, CTC-550B14.10, CTD-2031P19.4, CTD-2054H24.1, CTD-2057D4.2, CTD-2060F24.1, CTD-2132H18.3, CTD-2194M22.1, CTD-2230M5.1, CTD-2331H12.9, CTD-2358C21.2, CTD-2538G9.3, CTD-2616J11.15,
CTD-3073N11.7, CTD-3216D2.4, CYCSP12, CYCSP42, CYCSP46, CYP2C56P, CYP3A137P, CYP3A54P, DASS-23B5.2, DEFB104A, DEFB104B, DEFB105B, DEFB106B, DEFB113, DEFB114, DLGAP5P1, DNAJC19P2, DNAJC19P3, DUX4L1, DUX4L2, DUX4L3, DBET, DUX4L5, DUX4L6, FGFR1OP2P1

Transcription factor: CDX4 (caudal type homeobox 4)
